Compound: SUCCINYLACETONE
Species: Homo sapiens
Database: Probes & Drugs

Targets (7):
- EGLN1 (egl-9 family hypoxia inducible factor 1): biochemical pActivity 4.75
- KDM2A (lysine demethylase 2A): biochemical pActivity 6.24
- KDM4E (lysine demethylase 4E): biochemical pActivity 4.62
- KDM5C (lysine demethylase 5C): cellular pActivity 5.35
- KDM6B (lysine demethylase 6B): biochemical pActivity 4.78
- NCKAP1 (NCK associated protein 1): inhibitor; covalent
- PHF8 (PHD finger protein 8): biochemical pActivity 5.64
